Therapeutic Target Database, literature-reported target

Drugs by highest clinical status
Investigative: PMID21571530C5g (antagonist); PMID21571530C7e (antagonist)

Function: Receptor for succinate.
Synonyms: Succinate receptor 1; P2Y purinoceptor 1-like; GPR91; G-protein coupled receptor 91
Gene: SUCNR1
Target: Succinate receptor (SUCNR1)
